Organism: Xenopus tropicalis
Source: Alliance of Genome Resources disease annotations
Evidence codes: IEA electronic annotation

Associated genes (1):
- lama2 (laminin subunit alpha 2): implicated via orthology, IEA based on LAMA2 (Hsa), Lama2 (Mmu), lama2 (Dre)

Disease: congenital merosin-deficient muscular dystrophy 1A
A congenital muscular dystrophy characterized by autosomal recessive inheritance of muscle weakness that is apparent at birth or in the first 6 months of life and frequent development of periventricular white matter abnormalities that has material basis in homozygous or compound heterozygous mutation in the LAMA2 gene on chromosome 6q22.
Identifier: DOID:0110636
Synonyms: CMD1A; congenital muscular dystrophy due to laminin alpha2 deficiency; LAMININ ALPHA 2-RELATED DYSTROPHY; MDC1A; merosin-deficient congenital muscular dystrophy; merosin-negative congenital muscular dystrophy
Parent terms: is a congenital muscular dystrophy; is a autosomal recessive disease
